Gene set: LINC02413
Species: Homo sapiens
Database: Enrichr library lncHUB lncRNA Co-Expression
Set type: genes whose expression correlates most with the named gene across public RNA-seq samples
Resource: https://amp.pharm.mssm.edu/lnchub/

Genes (100):
- OTX2 (orthodenticle homeobox 2)
- ZIC3 (Zic family zinc finger 3)
- RASL11A (RAS like family 11 member A)
- DUS2 (dihydrouridine synthase 2)
- PLSCR2 (phospholipid scramblase 2)
- ACSL5 (acyl-CoA synthetase long chain family member 5)
- BOLA2-SMG1P6 (BOLA2-SMG1P6 readthrough)
- MFSD2B (MFSD2 lysolipid transporter B, sphingolipid)
- MEF2B (myocyte enhancer factor 2B)
- LY6G6D (lymphocyte antigen 6 family member G6D)
- HNF4A (hepatocyte nuclear factor 4 alpha)
- CAMKMT (calmodulin-lysine N-methyltransferase)
- CRIPTO (cripto, EGF-CFC family member)
- RNF43 (ring finger protein 43)
- MS4A1 (membrane spanning 4-domains A1)
- MAGEB17 (MAGE family member B17)
- FZD5 (frizzled class receptor 5)
- POLD4 (DNA polymerase delta 4, accessory subunit)
- FGF17 (fibroblast growth factor 17)
- OR14C36 (olfactory receptor family 14 subfamily C member 36)
- HS3ST4 (heparan sulfate-glucosamine 3-sulfotransferase 4)
- SPMIP7 (sperm microtubule inner protein 7)
- TLR9 (toll like receptor 9)
- KBTBD8 (kelch repeat and BTB domain containing 8)
- ASCL2 (achaete-scute family bHLH transcription factor 2)
- EBI3 (Epstein-Barr virus induced 3)
- OR2M7 (olfactory receptor family 2 subfamily M member 7)
- LEFTY2 (left-right determination factor 2)
- LMNTD1 (lamin tail domain containing 1)
- ZNF511-PRAP1 (ZNF511-PRAP1 readthrough)
- CENPX (centromere protein X)
- OR2T4 (olfactory receptor family 2 subfamily T member 4)
- PLEKHJ1 (pleckstrin homology domain containing J1)
- LIN28A (lin-28 RNA binding posttranscriptional regulator A)
- CORO1A (coronin 1A)
- LY6G6F (lymphocyte antigen 6 family member G6F)
- GGH (gamma-glutamyl hydrolase)
- CD19 (CD19 molecule)
- ASCL5 (achaete-scute family bHLH transcription factor 5)
- CENPV (centromere protein V)
- CD79B (CD79b molecule)
- BLK (BLK proto-oncogene, Src family tyrosine kinase)
- ASPSCR1 (ASPSCR1 tether for SLC2A4, UBX domain containing)
- SMIM9 (small integral membrane protein 9)
- IHH (Indian hedgehog signaling molecule)
- ARSL (arylsulfatase L)
- SLC2A3 (solute carrier family 2 member 3)
- TNP1 (transition protein 1)
- CNR2 (cannabinoid receptor 2)
- VIL1 (villin 1)
- MAP4K1 (mitogen-activated protein kinase kinase kinase kinase 1)
- IRF8 (interferon regulatory factor 8)
- NKD1 (NKD inhibitor of Wnt signaling pathway 1)
- PRRT1B (proline rich transmembrane protein 1B)
- SP5 (Sp5 transcription factor)
- SLC2A14 (solute carrier family 2 member 14)
- BOLA2 (bolA family member 2)
- FGFR4 (fibroblast growth factor receptor 4)
- CD79A (CD79a molecule)
- PTPRCAP (protein tyrosine phosphatase receptor type C associated protein)
- PREB (prolactin regulatory element binding)
- NODAL (nodal growth differentiation factor)
- FCER2 (Fc epsilon receptor II)
- PRR13 (proline rich 13)
- TSPAN6 (tetraspanin 6)
- BORCS8-MEF2B (BORCS8-MEF2B readthrough)
- RASL10B (RAS like family 10 member B)
- RPL36A (ribosomal protein L36a)
- LY6G6E (lymphocyte antigen 6 family member G6E (pseudogene))
- VPREB3 (V-set pre-B cell surrogate light chain 3)
- SHLD1 (shieldin complex subunit 1)
- BOLA2B (bolA family member 2B)
- AXIN2 (axin 2)
- CER1 (cerberus 1, DAN family BMP antagonist)
- RUBCNL (rubicon like autophagy enhancer)
- IGF2BP1 (insulin like growth factor 2 mRNA binding protein 1)
- FOXA2 (forkhead box A2)
- IL21R (interleukin 21 receptor)
- CCKBR (cholecystokinin B receptor)
- HMHB1 (histocompatibility minor HB-1)
- NEK3 (NIMA related kinase 3)
- PAX5 (paired box 5)
- FSHR (follicle stimulating hormone receptor)
- TNFRSF13C (TNF receptor superfamily member 13C)
- POU2AF1 (POU class 2 homeobox associating factor 1)
- KCNK12 (potassium two pore domain channel subfamily K member 12)
- RPA3 (replication protein A3)
- TIMM8A (translocase of inner mitochondrial membrane 8A)
- DNAJC5B (DnaJ heat shock protein family (Hsp40) member C5 beta)
- IL23R (interleukin 23 receptor)
- MIXL1 (Mix paired-like homeobox)
- CDX2 (caudal type homeobox 2)
- ZC3H12D (zinc finger CCCH-type containing 12D)
- EOMES (eomesodermin)
- NUDT4 (nudix hydrolase 4)
- TMEM177 (transmembrane protein 177)
- C13orf42 (chromosome 13 open reading frame 42)
- RNF113A (ring finger protein 113A)
- MTMR14 (myotubularin related protein 14)
- PCYT2 (phosphate cytidylyltransferase 2, ethanolamine)
